cellular response to peptidoglycan
Canis lupus familiaris, Gene Ontology annotations

Any process that results in a change in state or activity of a cell (in terms of movement, secretion, enzyme production, gene expression, etc.) as a result of a peptidoglycan stimulus. Peptidoglycan is a bacterial cell wall macromolecule.

Identifier: GO:0071224
Parent terms: is a response to peptidoglycan; is a cellular response to molecule of bacterial origin; is a cellular response to nitrogen compound; is a cellular response to oxygen-containing compound
Aspect: biological process
Evidence codes: IEA electronic annotation

Genes annotated directly (2):
- DEFB124 (defensin beta 124): involved in, IEA
- RELA (RELA proto-oncogene, NF-kB subunit): involved in, IEA
